# WAY-382239

Organism: Homo sapiens
Source: Probes & Drugs

Targets (6):
- KDM4E (lysine demethylase 4E): biochemical pActivity 4.5
- GLA (galactosidase alpha): biochemical pActivity 4.5
- HPGD (15-hydroxyprostaglandin dehydrogenase): biochemical pActivity 4.65
- THRB (thyroid hormone receptor beta): biochemical pActivity 5.4
- GAA (alpha glucosidase): biochemical pActivity 4.45
- ALDH1A1 (aldehyde dehydrogenase 1 family member A1): biochemical pActivity 4.55
